microRNA set: cerebellar cortex morphogenesis
Species: Homo sapiens
Database: miEAA, miRPathDB GO Biological process mature

microRNAs (2):
hsa-miR-101-3p hsa-miR-448
